# GO0031406 carboxylic acid binding

Organism: Homo sapiens
Source: miEAA, miRWalk GO mature

microRNAs (13):
hsa-let-7e-5p hsa-miR-106b-5p hsa-miR-1301-3p hsa-miR-130b-3p hsa-miR-148b-3p hsa-miR-193b-3p hsa-miR-19b-3p hsa-miR-23b-3p hsa-miR-25-3p hsa-miR-296-3p hsa-miR-31-5p hsa-miR-328-3p hsa-miR-769-5p
